IDRA-21
Homo sapiens, DGIdb

Targets (4):
- GRIA1 (glutamate ionotropic receptor AMPA type subunit 1): modulator; GuideToPharmacology
- GRIA2 (glutamate ionotropic receptor AMPA type subunit 2): modulator; GuideToPharmacology
- GRIA3 (glutamate ionotropic receptor AMPA type subunit 3): modulator; GuideToPharmacology
- GRIA4 (glutamate ionotropic receptor AMPA type subunit 4): modulator; GuideToPharmacology
